Organism: Homo sapiens
Source: Harmonizome dataset Sanger Dependency Map Cancer Cell Line Proteomics
Set type: cell line
Association: gene-cell line associations by differential expression of genes across cell lines
Measurement: protein expression by mass spectrometry

Higher abundance (100):
AASDHPPT ACAP2 ACAT1 ACLY ACYP1 ADSL AHSA1 ARFIP1 ASF1A ASMTL BPNT1 CDC40 CDV3 CHD3 CHMP4A CHORDC1 CREG1 CRLF3 CSK CWC15 DCK DHRS11 DHRS4 DNLZ EED
EIF1 EIF2AK2 ELAC2 EPS15L1 FOXP1 GCH1 GEMIN8 GM2A GMPR2 GRHPR GTF2B HDDC2 HK2 HSPH1 IFT122 IRF3 ISG15 ITSN2 LAP3 LSM6 MAP2K3 MAPRE2 MCDR3 MDP1 METAP1
METAP2 MROH2B MTA3 MX1 NEK9 NFATC2 NIT2 NTF3 PFAS PIH1D1 PLCG2 PLEKHF1 PLEKHF2 PNO1 PNRC1 POLE4 POLR2A POU2AF1 PPID PPP2R1B PRKCD PRPSAP2 PSMB8 PSME1 PSME2
PTPRF PYGL RASSF2 RBM27 RPAP3 RPIA RUVBL2 SERPINB9 SLC12A2 STAT5B STK4 SUGT1 SWAP70 TBCC TOP1 TPRKB TRAFD1 TRIM22 TRMT5 TUBB3 VRK1 VRK3 WDR77 ZC3H12D ZHX2

Lower abundance (97):
ACTA1, ANXA2, AP2M1, AP2S1, ARHGEF6, ARL6IP5, ARVCF, BCKDK, BLVRA, BUD13, C1orf50, CDC50A, CHCHD4, CHD1, CIZ1, CLPTM1L, CORO1C, CPOX, DAAM1, DCAKD, ENPP4, ERLIN1, ETHE1, FARS2, FGFRL1,
G6PC3, GALNT2, GID8, GNA13, GNAS, GPR179, GPSM1, GPX1, HARS2, HSPB1, HYOU1, IMPA2, INTS1, JAG1, KCNAB2, KIF13B, KIFBP, LIN7C, LINC00919, LMNA, LOC105376613, LUZP1, MPDU1, MPDZ, MRPL32,
MYO19, MYO1C, NCOR2, NMNAT1, NRG1, OLFM4, PAK1, PARP4, PCCA, PHGDH, PI4K2A, PIGO, PKN2, PLEKHO2, PLOD3, PLP2, POP1, PRPH, PRTFDC1, PSTPIP1, PTMS, RALB, RMI1, RRAS, S100A6,
SEC61B, SIRT5, SLC38A1, SLIT1, SP3, SPTAN1, SSR3, STK3, TADA1, TBC1D10B, TBC1D20, TEX14, TIMM17A, TM9SF3, TMEM132A, TMOD3, TMTC3, TNIP1, WDPCP, WDR11, ZMYM4, ZNF579

Gene list: KARPAS-422
cell line derived from B-Cell Non-Hodgkin's Lymphoma Metastasis (Cell Model Passports, SIDM01008)
Link: https://cellmodelpassports.sanger.ac.uk/passports/SIDM01008
